THEM4 (Homo sapiens): relations recorded in curated interaction databases

THEM4 interacts with AARS2 (BioGRID) [PMID 34079125]; ACAD9 (BioGRID) [PMID 32877691]; ACO2 (BioGRID) [PMID 31536960]; AKT1 (IntAct/DIP/BioGRID/HPRD) [PMID 11598301, 19541650, 22309289, 24670654]; ALAS1 (IntAct/BioGRID) [PMID 28514442, 33961781]; ALDH7A1 (BioGRID) [PMID 31536960]; AUH (BioGRID) [PMID 32877691]; AURKAIP1 (IntAct/BioGRID) [PMID 29568061]; C1QBP (BioGRID) [PMID 32877691]; CARD9 (IntAct/BioGRID) [PMID 28514442]; CLDN18 (IntAct/BioGRID) [PMID 28514442, 33961781]; CLPP (BioGRID) [PMID 31056398, 32628020]; CMPK1 (BioGRID) [PMID 31536960]; CS (BioGRID) [PMID 32877691, 34079125]; DBT (IntAct/BioGRID) [PMID 28514442, 33961781]; DNAJC15 (BioGRID) [PMID 33957083]; ENOPH1 (IntAct/BioGRID) [PMID 28514442, 33961781]; FAHD2A (BioGRID) [PMID 31536960]; FASTKD2 (BioGRID) [PMID 32877691]; FASTKD5 (BioGRID) [PMID 32877691]; FGFR3 (IntAct) [PMID 32814053]; FPGS (IntAct/BioGRID) [PMID 28514442, 33961781]; GATD3 (BioGRID) [PMID 32877691]; GFM1 (BioGRID) [PMID 32877691]; GOT2 (BioGRID) [PMID 35831314].
THEM4 interacts with GPT2 (IntAct/BioGRID) [PMID 28514442, 33961781]; GRSF1 (BioGRID) [PMID 29395067, 32877691]; GSTT2 (IntAct) [PMID 28514442]; GSTT2B (BioGRID) [PMID 28514442, 33961781]; HDHD3 (BioGRID) [PMID 31536960]; HELB (BioGRID) [PMID 31536960]; HINT2 (BioGRID) [PMID 31536960]; HNF4A (BIND) [PMID 14988562]; HNRNPL (BioGRID) [PMID 28611215]; HRAS (IntAct) [PMID 32814053]; HSCB (BioGRID) [PMID 33957083]; HSPD1 (IntAct/BioGRID) [PMID 29568061]; IMMP1L (IntAct/BioGRID) [PMID 31617661]; IMMP2L (IntAct/BioGRID) [PMID 31617661]; KLC2 (IntAct/BioGRID) [PMID 28514442]; LBH (BioGRID) [PMID 33961781]; LONP1 (BioGRID) [PMID 32877691]; LRPPRC (BioGRID) [PMID 32877691]; MCUR1 (BioGRID) [PMID 32877691]; MDH2 (BioGRID) [PMID 32877691]; METTL17 (BioGRID) [PMID 32877691]; MGST3 (IntAct) [PMID 29568061]; MRM1 (BioGRID) [PMID 29568061]; MRPL11 (BioGRID) [PMID 32877691]; MRPL49 (BioGRID) [PMID 33961781].
THEM4 interacts with MRPS26 (BioGRID) [PMID 32877691]; MRRF (BioGRID) [PMID 32877691]; MTERF3 (BioGRID) [PMID 32877691]; MTIF2 (BioGRID) [PMID 32877691]; MTIF3 (BioGRID) [PMID 32877691]; MTRES1 (BioGRID) [PMID 32877691]; MTRF1 (BioGRID) [PMID 32877691]; MTRF1L (BioGRID) [PMID 32877691]; NDUFAB1 (BioGRID) [PMID 31536960]; NENF (BioGRID) [PMID 31536960]; PARK7 (BioGRID) [PMID 31536960]; PARL (IntAct/BioGRID) [PMID 31617661]; PDHA1 (BioGRID) [PMID 34079125]; PDK1 (IntAct/BioGRID) [PMID 29568061]; PDSS1 (IntAct/BioGRID) [PMID 28514442, 33961781]; PDSS2 (IntAct/BioGRID) [PMID 28514442, 33961781]; PECAM1 (IntAct) [PMID 32814053]; PHLPP2 (DIP) [PMID 24670654]; PMPCA (BioGRID) [PMID 32877691]; PMPCB (BioGRID) [PMID 32877691]; POMC (BioGRID) [PMID 33961781]; PRORP (IntAct/BioGRID) [PMID 28514442, 33961781]; RHOG (BioGRID) [PMID 31871319]; RPN2 (BioGRID) [PMID 36168628]; RPUSD4 (BioGRID) [PMID 32877691].
THEM4 interacts with SIRT5 (IntAct/BioGRID) [PMID 28514442, 33961781]; SPRED1 (IntAct) [PMID 32814053]; TBCA (BioGRID) [PMID 31536960]; TBRG4 (BioGRID) [PMID 32877691]; TFAM (BioGRID) [PMID 32877691]; THEM5 (BioGRID) [PMID 33961781]; TMEM70 (BioGRID) [PMID 32877691]; TOP3A (IntAct/BioGRID) [PMID 28514442, 33961781]; TRAP1 (BioGRID) [PMID 34079125]; TRMT61B (IntAct/BioGRID) [PMID 29568061]; TRUB2 (BioGRID) [PMID 32877691]; TSFM (BioGRID) [PMID 32877691]; TUFM (BioGRID) [PMID 32877691]; UCHL1 (BioGRID) [PMID 31536960]; ULBP1 (BioGRID) [PMID 33961781]; VIM (IntAct) [PMID 32814053]; VWA8 (BioGRID) [PMID 32877691].